METHACHOLINE CHLORIDE
Homo sapiens, DGIdb

Targets (6):
- CHRM2 (cholinergic receptor muscarinic 2): TTD
- CHRM3 (cholinergic receptor muscarinic 3): agonist; ChEMBL, TTD
- CHRM4 (cholinergic receptor muscarinic 4): TTD
- GALR3 (galanin receptor 3): DTC
- NFE2L2 (NFE2 like bZIP transcription factor 2): DTC
- RUNX1 (RUNX family transcription factor 1): PharmGKB
